# intercalary cell, fallopian tube

Organism: Homo sapiens
Source: Human Reference Atlas ASCT+B tables
Organ: fallopian tube
References: PMID:22911892

Protein markers (3):
- ITGA6 (integrin subunit alpha 6)
- EPCAM (epithelial cell adhesion molecule)
- CD44 (CD44 molecule (IN blood group))

Located in: oviduct epithelium
